# HDAC7

Organism: Homo sapiens
Source: Harmonizome dataset Pathway Commons Protein-Protein Interactions
Set type: interacting protein
Association: protein-protein associations from low-throughput or high-throughput protein-protein interaction data
Measurement: association by data aggregation

histone deacetylase 7. Histones play a critical role in transcriptional regulation, cell cycle progression, and developmental events. Histone acetylation/deacetylation alters chromosome structure and affects transcription factor access to DNA. The protein encoded by this gene has sequence homology to members of the histone deacetylase family. This gene is orthologous to mouse HDAC7 gene whose protein promotes repression mediated via the transcriptional corepressor SMRT. Alternatively spliced transcript variants encoding different isoforms have been found for this gene. [provided by RefSeq, Jul 2008] (NCBI Entrez Gene Database, 51564)

Genes (225):
PPFIBP1, NCKIPSD, MARK2, PRKD1, LUZP1, PDZD11, ABLIM1, KIF5B, PUM1, HSPA8, CDC25C, IKZF4, STAM, TPD52L1, REEP1, MAP2K1, RALGPS2, VPS33B, HDAC2, ACTN4, PKP2, EPB41L3, SLC25A6, CALCOCO2, CLASP1,
BAD, YWHAH, PPFIA1, AGAP3, TRIP11, PLEKHA5, LMO7, WDR62, UBE2I, CEP170, SHROOM3, LARP1, CBL, KLC1, DMTN, LSR, NUP62, HDAC3, KIAA0930, VIPAS39, SH3RF3, TBC1D1, PTPN14, DENND1A, MAST2,
YWHAG, NUP153, WNK1, MTREX, MTMR12, KLC2, EIF4E2, ZBTB16, ESR1, TBL1X, BCL6, BAIAP2, DENND4A, CDC42EP1, CRTC1, HDAC1, UBC, SHROOM2, EDNRA, ARAF, PPP1R12A, AFDN, PTPN13, CDK18, DDX6,
HDAC5, NCKAP1, USP54, PI4KB, PPM1H, EXO1, AMPD2, CTNNB1, FOXA1, IKZF1, RTKN, NF1, HIF1AN, PLEKHA7, CDK16, PARP8, CRTC2, KAT5, ARHGEF2, CRTC3, MAST3, HIF1A, TBC1D4, NAV1, TP53BP2,
AKT1S1, PPP2CA, MAP2K2, PPP1CB, GARRE1, SIN3A, FAM53C, FOXP3, PARD3, TBC1D22B, GAPVD1, KIAA1671, TBC1D22A, SIPA1L3, NR2E1, BLTP3B, KIF1C, TBC1D5, SORBS2, CCDC6, NCOR2, KLF4, SRGAP2, MAP3K2, STK3,
IRS2, MARK1, NCOR1, KLC4, DCAF7, DOCK11, CASP8, MEF2C, SAMD4A, ZFP36, MAP3K7, RASSF8, CDK17, NELFA, TRIM32, VAMP8, CEP170B, CSNK1A1, ZCCHC8, SAMD4B, R3HDM1, REEP4, RAB11FIP2, PRKD2, IRS4,
RASAL2, GIGYF1, TTC28, SIPA1L2, DENND4C, KIF1B, OSBPL3, NUP214, TSC1, PIK3C2A, RAB11FIP1, GBF1, ZFP36L2, TBL1XR1, CYLD, BCORL1, NELFB, HDAC4, RUNX2, YWHAE, SHKBP1, YWHAZ, PML, PFKFB2, AR,
IKZF3, CEP250, GRIP1, USP8, RICTOR, YWHAB, YWHAQ, TANC2, SH3RF1, ANKS1A, RANBP2, RABEP1, BCAR1, HGS, KSR1, R3HDM2, GNMT, SFN, NADK, EP300, EDC3, KDM5B, GIGYF2, CAMKK1, RANGAP1,
KIF23, PPP2R5D, LIMA1, MARK3, CLASP2, INPP5F, FOXO3, TSC2, PPARD, PRKCI, RAF1, SACK1B, KLC3, C1QBP, NUP210, CGN, PHLDB2, SH3PXD2A, TIAM1, MEF2A, SORBS1, BRAF, CYFIP2, PAK4, RAPGEF6

Link: http://www.ncbi.nlm.nih.gov/gene/51564
